Relations of Homo sapiens KRT6B in curated interaction databases, through Pathway Commons

KRT6B interacts with AAR2 (BioGRID) [PMID 28515276]; ACE2 (BioGRID) [PMID 36057605]; ADGRG2 (HPRD) [PMID 15174051]; ADRA1B (HPRD) [PMID 15174051]; AGA (HPRD) [PMID 15174051]; AHSG (HPRD) [PMID 15174051]; ALB (IntAct/BioGRID/HPRD) [PMID 15174051]; AMPD3 (HPRD) [PMID 15174051]; AP1M1 (HPRD) [PMID 15174051]; AP2M1 (BioGRID) [PMID 19380743]; AP4E1 (HPRD) [PMID 15174051]; APOA1 (HPRD) [PMID 15174051]; APOA2 (HPRD) [PMID 15174051]; APOA4 (HPRD) [PMID 15174051]; APOC1 (HPRD) [PMID 15174051]; APOC2 (HPRD) [PMID 15174051]; APOC3 (HPRD) [PMID 15174051]; APOE (HPRD) [PMID 15174051]; AQP7 (IntAct) [PMID 27832861]; ATF2 (BIND) [PMID 15546613]; ATM (HPRD) [PMID 15174051]; BBC3 (HPRD) [PMID 15174051]; BCL6 (BIND) [PMID 15531890]; CABLES1 (HPRD) [PMID 15174051]; CAMTA1 (HPRD) [PMID 15174051].
KRT6B interacts with CAND1 (IntAct/BioGRID) [PMID 21145461]; CBL (BioGRID) [PMID 19380743]; CDC45 (HPRD) [PMID 15174051]; CDCP1 (HPRD) [PMID 15174051]; CEP44 (HPRD) [PMID 15174051]; CFB (HPRD) [PMID 15174051]; CFD (HPRD) [PMID 15174051]; CFH (HPRD) [PMID 15174051]; CHD3 (BioGRID) [PMID 28977666]; CHD4 (BioGRID) [PMID 28977666]; CHKB (HPRD) [PMID 15174051]; CLCA2 (HPRD) [PMID 15174051]; CNOT1 (HPRD) [PMID 15174051]; COPS5 (IntAct/BioGRID) [PMID 21145461]; CRB1 (HPRD) [PMID 15174051]; CREBBP (BIND) [PMID 15616580]; CRK (BioGRID) [PMID 19380743]; CROT (HPRD) [PMID 15174051]; CST3 (HPRD) [PMID 15174051]; CTSL (HPRD) [PMID 15174051]; CUL1 (IntAct/BioGRID) [PMID 21145461]; CUL3 (IntAct/BioGRID) [PMID 21145461]; CUL5 (IntAct/BioGRID) [PMID 21145461]; CYLD (BioGRID) [PMID 27591049]; DCD (HPRD) [PMID 15174051].
KRT6B interacts with DDRGK1 (BioGRID) [PMID 32807901]; DDX39B (BioGRID) [PMID 32989256]; DDX3X (BioGRID) [PMID 34445801]; DERL1 (HPRD) [PMID 15174051]; DGKG (HPRD) [PMID 15174051]; DICER1 (HPRD) [PMID 15174051]; DMD (HPRD) [PMID 15174051]; E2F1 (BIND) [PMID 11799066, 11799067]; E2F4 (BIND) [PMID 11799066, 11799067, 15525513, 15782160]; ECI2 (IntAct) [PMID 29426014]; EFTUD2 (BioGRID) [PMID 28515276]; EIF3F (BioGRID) [PMID 31527668]; EIF4A3 (BioGRID) [PMID 23084401]; ELP3 (BIND) [PMID 15616580]; EWSR1 (BioGRID) [PMID 24999758]; EZH2 (BioGRID) [PMID 36517590]; F2 (HPRD) [PMID 15174051]; F7 (HPRD) [PMID 15174051]; FANCD2 (BioGRID) [PMID 31180492]; FGA (HPRD) [PMID 15174051]; FGD5 (BioGRID) [PMID 33762435]; FHIP2A (IntAct) [PMID 34882091]; FHIP2B (IntAct) [PMID 34882091]; FN1 (HPRD) [PMID 15174051]; FOXO3 (BIND) [PMID 15084260].
KRT6B interacts with GABARAPL1 (IntAct) [PMID 20562859]; GABARAPL2 (IntAct) [PMID 20562859]; GABBR1 (HPRD) [PMID 15174051]; GAN (BioGRID) [PMID 26460568]; GARIN5B (HPRD) [PMID 15174051]; GCN1 (HPRD) [PMID 15174051]; GFAP (HPRD) [PMID 15174051]; GJC2 (HPRD) [PMID 15174051]; GOLGA2 (IntAct/BioGRID) [PMID 25416956]; GRAP2 (HPRD) [PMID 15174051]; GSN (HPRD) [PMID 15174051]; H3-3A (BIND) [PMID 15616580]; H3-3B (BIND) [PMID 15616580]; H3-4 (BIND) [PMID 16025112]; H4C1 (BIND) [PMID 15616580]; H4C11 (BIND) [PMID 15616580]; H4C12 (BIND) [PMID 15616580]; H4C13 (BIND) [PMID 15616580]; H4C14 (BIND) [PMID 15616580]; H4C15 (BIND) [PMID 15616580]; H4C16 (BIND) [PMID 15616580]; H4C2 (BIND) [PMID 15616580]; H4C3 (BIND) [PMID 15616580]; H4C4 (BIND) [PMID 15616580]; H4C5 (BIND) [PMID 15616580].
KRT6B interacts with H4C6 (BIND) [PMID 15616580]; H4C8 (BIND) [PMID 15616580]; H4C9 (BIND) [PMID 15616580]; HDAC2 (BioGRID) [PMID 30737378]; HDAC6 (BioGRID) [PMID 35676659]; HERC2 (IntAct) [PMID 29426014]; HEXIM1 (BioGRID) [PMID 29845934]; HNRNPA1 (BioGRID) [PMID 25324306]; HP (HPRD) [PMID 15174051]; HPX (HPRD) [PMID 15174051]; IGDCC4 (HPRD) [PMID 15174051]; IGF1R (BioGRID) [PMID 35384245]; IGHG1 (HPRD) [PMID 15174051]; IGKC (HPRD) [PMID 15174051]; INPPL1 (BioGRID) [PMID 19380743]; IQCB1 (BioGRID) [PMID 21565611]; ITGA2 (HPRD) [PMID 15174051]; ITGB5 (HPRD) [PMID 15174051]; ITIH1 (HPRD) [PMID 15174051]; JARID2 (HPRD) [PMID 15174051]; JUN (BIND) [PMID 15546613]; KCNMA1 (HPRD) [PMID 15174051]; KDM1A (IntAct/BioGRID) [PMID 23455924]; KIFC3 (IntAct/BioGRID) [PMID 25416956, 32296183]; KLK3 (HPRD) [PMID 15174051].
KRT6B interacts with KMT2A (BIND) [PMID 15960974]; KRT1 (HPRD) [PMID 15174051]; KRT10 (HPRD) [PMID 15174051]; KRT13 (IntAct/BioGRID/HPRD) [PMID 15174051, 25416956, 32296183]; KRT14 (HPRD) [PMID 15174051]; KRT15 (IntAct/BioGRID/HPRD) [PMID 16189514, 25416956, 32296183]; KRT16 (HPRD) [PMID 15174051]; KRT19 (IntAct/BioGRID/HPRD) [PMID 16189514, 32296183]; KRT25 (IntAct/BioGRID) [PMID 32296183]; KRT27 (IntAct/BioGRID) [PMID 32296183]; KRT28 (IntAct/BioGRID) [PMID 32296183]; KRT31 (IntAct/BioGRID) [PMID 25416956, 32296183]; KRT33B (IntAct/BioGRID) [PMID 32296183]; KRT35 (IntAct/BioGRID) [PMID 32296183]; KRT37 (IntAct/BioGRID) [PMID 32296183]; KRT38 (IntAct/BioGRID) [PMID 25416956, 32296183]; KRT39 (IntAct/BioGRID) [PMID 32296183]; KRT40 (IntAct/BioGRID) [PMID 32296183]; KRT5 (HPRD) [PMID 15174051]; KRT6A (HPRD) [PMID 15174051]; KRT9 (HPRD) [PMID 15174051]; LARP7 (BioGRID) [PMID 29845934]; LAT (HPRD) [PMID 15174051]; LDB3 (HPRD) [PMID 15174051]; LINC00839 (BioGRID) [PMID 30631154].
KRT6B interacts with LRRK2 (IntAct) [PMID 31046837]; MAPK6 (BioGRID) [PMID 26972000]; MCM2 (BioGRID) [PMID 25963833]; MEPCE (BioGRID) [PMID 29845934]; METTL14 (IntAct/BioGRID) [PMID 29507755]; MIA2 (HPRD) [PMID 15174051]; MYC (BIND/BioGRID) [PMID 12857727, 29467282, 36424410]; MYL4 (HPRD) [PMID 15174051]; NCBP1 (IntAct) [PMID 32960270]; NCBP3 (IntAct) [PMID 32960270]; NCOA3 (HPRD) [PMID 15174051]; NCOR1 (BIND) [PMID 15531890]; NCOR2 (BIND) [PMID 15531890]; NDC80 (IntAct/BioGRID) [PMID 25416956]; NDN (BioGRID) [PMID 32529326]; NEURL4 (IntAct) [PMID 29426014]; NFX1 (BioGRID) [PMID 31059266]; NLRC4 (HPRD) [PMID 15174051]; NPHS1 (HPRD) [PMID 15174051]; NR2C2 (BioGRID) [PMID 30463901]; NUP62 (IntAct/BioGRID) [PMID 32296183]; OBSL1 (BioGRID/HPRD) [PMID 15174051, 31343991]; OIP5 (IntAct/BioGRID) [PMID 32296183]; OR2T6 (HPRD) [PMID 15174051]; OR3A2 (HPRD) [PMID 15174051].
KRT6B interacts with OR8D2 (HPRD) [PMID 15174051]; PALB2 (HPRD) [PMID 15174051]; PCDH1 (HPRD) [PMID 15174051]; PCDH7 (BioGRID) [PMID 36762613]; PCED1B (HPRD) [PMID 15174051]; PDE4B (BioGRID/HPRD) [PMID 15174051, 34039624]; PDZRN4 (HPRD) [PMID 15174051]; PEG3 (HPRD) [PMID 15174051]; PF4V1 (HPRD) [PMID 15174051]; PHGDH (BioGRID) [PMID 36147463]; PITX1 (BIND) [PMID 15960973]; PLA2G4F (HPRD) [PMID 15174051]; PLAG1 (HPRD) [PMID 15174051]; POU6F2 (HPRD) [PMID 15174051]; PPBP (HPRD) [PMID 15174051]; PPP2R2B (IntAct) [PMID 19156129]; PRG4 (HPRD) [PMID 15174051]; PRKN (BioGRID) [PMID 35256949]; PRPF8 (BioGRID) [PMID 28515276]; PRSS3 (HPRD) [PMID 15174051]; QTRT2 (HPRD) [PMID 15174051]; RANBP2 (HPRD) [PMID 15174051]; RANBP3 (HPRD) [PMID 15174051]; RBL2 (BIND) [PMID 15525513]; RBX1 (BioGRID) [PMID 30349055].
KRT6B interacts with RESF1 (HPRD) [PMID 15174051]; RLF (HPRD) [PMID 15174051]; RNF208 (BioGRID) [PMID 31862882]; RNF8 (BioGRID) [PMID 35831895]; RPS20 (BioGRID) [PMID 34079125]; RYR2 (HPRD) [PMID 15174051]; SACS (HPRD) [PMID 15174051]; SCAF1 (HPRD) [PMID 15174051]; SCN5A (HPRD) [PMID 15174051]; SEC61B (HPRD) [PMID 15174051]; SEMA6C (HPRD) [PMID 15174051]; SERPING1 (HPRD) [PMID 15174051]; SETX (HPRD) [PMID 15174051]; SGO2 (HPRD) [PMID 15174051]; SH3BP5 (HPRD) [PMID 15174051]; SLA2 (HPRD) [PMID 15174051]; SLC16A11 (IntAct) [PMID 28666119]; SLC1A5 (HPRD) [PMID 15174051]; SLC25A13 (HPRD) [PMID 15174051]; SLC9A8 (HPRD) [PMID 15174051]; SMARCA4 (BIND) [PMID 15616580]; SMARCA5 (BIND) [PMID 15616580]; SMARCB1 (IntAct/BioGRID) [PMID 27229929]; SNRNP40 (BioGRID) [PMID 37689310]; SORBS3 (HPRD) [PMID 15174051].
KRT6B interacts with SP1 (BIND) [PMID 15550242]; SPAST (HPRD) [PMID 15174051]; SPATA31A7 (HPRD) [PMID 15174051]; SSRP1 (BIND) [PMID 15616580]; ST13 (HPRD) [PMID 15174051]; STAT5A (BIND) [PMID 15735688]; TENT4B (BioGRID) [PMID 26496610]; TEX11 (IntAct/BioGRID) [PMID 32296183]; TFCP2 (BioGRID) [PMID 31501420]; TFIP11 (IntAct/BioGRID) [PMID 25416956, 32296183]; THRAP3 (HPRD) [PMID 15174051]; TIAM1 (HPRD) [PMID 15174051]; TLN2 (HPRD) [PMID 15174051]; TMEM115 (HPRD) [PMID 15174051]; TP53 (BIND) [PMID 15735750, 15897882, 16009130]; TRAPPC11 (HPRD) [PMID 15174051]; TRIM26 (BioGRID) [PMID 33869196]; TRIM37 (BioGRID) [PMID 33194618]; TRIM54 (IntAct/BioGRID) [PMID 25416956, 32296183]; TRIM67 (BioGRID) [PMID 36215168]; TSC22D1 (HPRD) [PMID 15174051]; TTN (HPRD) [PMID 15174051]; TTPAL (HPRD) [PMID 15174051]; TTR (HPRD) [PMID 15174051]; TUBGCP4 (IntAct/BioGRID) [PMID 32296183].
KRT6B interacts with UBASH3B (BioGRID) [PMID 19380743]; UBE2A (BioGRID) [PMID 28031328]; UBE3A (IntAct/BioGRID) [PMID 26506232, 29426014]; UCHL5 (BioGRID) [PMID 21800051]; UFL1 (BioGRID) [PMID 32807901]; USP38 (BioGRID) [PMID 31874856]; VIRMA (BioGRID) [PMID 29507755]; WDR5 (BioGRID) [PMID 33022573]; WTAP (IntAct/BioGRID) [PMID 29507755]; WWC1 (IntAct) [PMID 28514442]; YAP1 (BioGRID) [PMID 31501420]; ZNF232 (HPRD) [PMID 15174051]; ZNF292 (HPRD) [PMID 15174051]; ZRANB1 (BioGRID) [PMID 35944360]; ZUP1 (BioGRID) [PMID 29563501].